immunodeficiency 82
Rattus norvegicus, Alliance of Genome Resources disease annotations

A primary immunodeficiency disease that is characterized by recurrent infections with various organisms, as well as noninfectious inflammation manifest as lymphocytic organ infiltration with gastritis, colitis, and lung, liver, CNS, or skin disease and and that has material basis in heterozygous mutation in the SYK gene on chromosome 9q22.

Identifier: DOID:0061053
Synonyms: IMD82; immunodeficiency 82 with systemic inflammation
Parent terms: is a autosomal dominant disease; is a primary immunodeficiency disease; is a Inflammation
Evidence codes: IEA electronic annotation

Associated genes (1):
- Syk (spleen associated tyrosine kinase): implicated via orthology, IEA based on SYK (Hsa)
